Organism: Rattus norvegicus
Source: miEAA, MNDR mature

microRNAs (1):
rno-miR-375-5p

microRNA set: Nephrotoxicity
